Organism: Homo sapiens
Source: Harmonizome dataset DisGeNET Gene-Disease Associations
Set type: disease
Association: gene-disease associations curated from genetic association studies
Measurement: genetic association by data aggregation from genome-wide association and other genetic association studies

Genes (64):
ABCB1, ABCG2, ALB, ASS1, BRCA1, BRCA2, CEACAM3, CEACAM5, CEACAM7, CHPT1, COL11A1, COL11A2, DHDDS, EGF, EIF6, ERCC1, ERCC5, ESR1, EZH2, FBXW7, FCGR2A, FCGR3A, FCGRT, FOLR1, FOLR2,
GEM, HMGB1, IFNG, IL10, KDR, MELK, MET, MSLN, MUC1, MUC16, MYC, NF2, PAK1, PARP1, PARP2, PGR, PROM1, PSG2, RBPMS, SERBP1, SERPINE1, SLC27A2, SMUG1, SPP1, STAT5A,
STAT5B, TBC1D9, TEK, TGM2, TK1, TNFRSF4, TP53, TWIST1, UGT1A1, VEGFA, VSIG4, WWTR1, YES1, ZNF883

Set: Recurrent Ovarian Cancer
Link: https://www.disgenet.org/browser/0/1/0/C0278689
